Organism: Homo sapiens
Source: DSigDB
Evidence: text mining of abstracts

Genes named with it (28):
- SLC7A1 (solute carrier family 7 member 1): PMID 23955143, 20858649, 23210077, 23582993, 21859636, 22580158
- MS2 (Multiple sclerosis, susceptibility to, 2): PMID 20356616, 22421032, 21457050, 20134006, 23542618
- DDR2 (discoidin domain receptor tyrosine kinase 2): PMID 24558707, 21784170, 20141938, 20601633, 22763362
- ACKR5 (atypical chemokine receptor 5): PMID 21741873, 21780589, 23455925, 24784267, 23564508
- ACACA (acetyl-CoA carboxylase alpha): PMID 21219738, 24282973, 23489846, 20547336, 20629881
- CFB (complement factor B): PMID 24289932, 21535847, 23635306, 23770417, 22432303, 22432318
- SNRPB (small nuclear ribonucleoprotein polypeptides B and B1): PMID 21074320, 21600052, 22805918, 24494488, 20122865, 22910793
- AATF (apoptosis antagonizing transcription factor): PMID 22726458, 22726458, 22467030, 24418711, 23679855
- GPSM3 (G protein signaling modulator 3): PMID 23330945, 21870853, 24853618, 22220911, 23907329, 21030108
- ACHE (acetylcholinesterase (Yt blood group)): PMID 23955143, 23011274, 22922284, 22726458, 23758724, 22527006
- DCLK2 (doublecortin like kinase 2): PMID 24971643, 21970182, 22869463, 23507366, 24752521, 24812954
- KRT6B (keratin 6B): PMID 22917060, 21380788, 24374590, 21623784, 23712120, 24518434
- PRSS27 (serine protease 27): PMID 20629885, 22295618, 24031668, 24561887, 23527075
- THM (thymoma): PMID 22285035, 21816450, 20561666, 19184487, 21920577, 22572118
- IL6 (interleukin 6): PMID 20855648, 23668485, 24072000, 24072000, 23564508, 23333656
- HSD17B4 (hydroxysteroid 17-beta dehydrogenase 4): PMID 23872246, 22285035, 19184487, 19818988, 20095529, 23535379
- TRAPPC9 (trafficking protein particle complex subunit 9): PMID 21638065, 24735904, 24656487, 23567728, 22073030, 20496936
- MPO (myeloperoxidase): PMID 20626017, 22374326, 22374326, 20869943, 21972015, 20652238
- HBB (hemoglobin subunit beta): PMID 21654055, 22882577, 20729259, 21911428, 24246759
- SLC52A2 (solute carrier family 52 member 2): PMID 24871899, 22917472, 24673163, 21433056, 24463645
- PMP2 (peripheral myelin protein 2): PMID 21604724, 20351253, 22296458, 24984763, 24973670, 24643288
- KCNJ3 (potassium inwardly rectifying channel subfamily J member 3): PMID 22629647, 19908076, 23906775, 22534122, 23540811
- CYP2B6 (cytochrome P450 family 2 subfamily B member 6): PMID 20849150, 24083800, 22217465, 22998212, 24246759
- CYGB (cytoglobin): PMID 22937971, 20652238, 24361517, 22217465, 23333656
- BBS9 (Bardet-Biedl syndrome 9): PMID 20817188, 23146185, 21035811, 21340464, 23529857
- PLXNA3 (plexin A3): PMID 22417508, 23127701, 22040038, 20619432, 21115186, 23245540
- NR4A3 (nuclear receptor subfamily 4 group A member 3): PMID 24812958, 24025536, 24455954, 21115186, 23773087, 22846256
- CXCR1 (C-X-C motif chemokine receptor 1): PMID 21657242, 24841624, 21152566, 24094772, 22052592, 22146013

Compound: CHLORINE
